# DNA double-strand break processing

Organism: Sus scrofa
Source: Gene Ontology annotations
Aspect: biological process
Evidence codes: IBA biological aspect of ancestor; IEA electronic annotation

The 5' to 3' exonucleolytic resection of the DNA at the site of the break to form a 3' single-strand DNA overhang.

Genes annotated directly (1):
- SMARCAD1 (SWI/SNF-related, matrix-associated actin-dependent regulator of chromatin, subfamily a, containing DEAD/H box 1): involved in, IBA; IEA

Genes annotated directly: involved in, IEA (7):
DNA2 MRE11 ATM EXD2 BLM RAD50 UBE2V2

Further genes annotated to more specific terms (6):
C1H14orf39, HELQ, RAD52, RBBP8, RNF138, SLX4

Identifier: GO:0000729
Parent terms: is a DNA metabolic process; part of double-strand break repair
Child terms with annotated genes: meiotic DNA double-strand break processing (1); DNA double-strand break processing involved in repair via single-strand annealing (5)
